Gene set: Yaba-like disease virus 3L protein (gene: 3L)
Species: Homo sapiens
Database: Enrichr library Virus-Host PPI P-HIPSTer 2020
Set type: human proteins that interact, or are predicted to interact, with a virus or viral protein
Resource: http://phipster.org/

Genes (14):
APP, BAG3, BBC3, BRCA1, EP300, ESR1, GRB2, RB1, RBL1, RBL2, SQSTM1, SRC, STAT1, STAT3
